Organism: Drosophila melanogaster
Source: Gene Ontology annotations
Aspect: biological process
Evidence codes: IMP mutant phenotype

Genes annotated directly (4):
- CadN (Cadherin-N): involved in, IMP PMID:15066265
- Fmr1 (Fragile X messenger ribonucleoprotein 1): involved in, IMP PMID:15498496; IMP PMID:19005053
- Lrrk (Leucine-rich repeat kinase): involved in, IMP PMID:26216903
- mir-124 (mir-124 stem loop): involved in, IMP PMID:19005053

GO term: negative regulation of dendrite morphogenesis
Any process that stops, prevents, or reduces the frequency, rate or extent of dendrite morphogenesis.
Identifier: GO:0050774
Synonyms: down regulation of dendrite morphogenesis; down-regulation of dendrite morphogenesis; downregulation of dendrite morphogenesis
Parent terms: is a negative regulation of cell projection organization; is a regulation of dendrite morphogenesis; is a negative regulation of neurogenesis
Regulates: negatively regulates dendrite morphogenesis
